GO0004722 protein serine threonine phosphatase activity
Homo sapiens, miEAA, miRWalk GO mature

microRNAs (95):
- hsa-mir-31
- hsa-miR-106b-3p
- hsa-miR-203a-3p
- hsa-miR-26a-5p
- hsa-miR-23a-3p
- hsa-miR-200c-3p
- hsa-miR-19a-3p
- hsa-miR-519d-3p
- hsa-miR-1226-3p
- hsa-miR-214-3p
- hsa-miR-1229-3p
- hsa-miR-26b-5p
- hsa-miR-24-3p
- hsa-miR-125b-5p
- hsa-miR-124-3p
- hsa-miR-155-5p
- hsa-miR-10a-5p
- hsa-miR-146a-5p
- hsa-miR-615-3p
- hsa-miR-744-5p
- hsa-miR-216a-5p
- hsa-mir-106b
- hsa-miR-29c-3p
- hsa-miR-27b-3p
- hsa-miR-99a-5p
- hsa-miR-92a-3p
- hsa-miR-335-5p
- hsa-miR-29a-3p
- hsa-miR-331-3p
- hsa-miR-93-3p
- hsa-miR-320a-3p
- hsa-miR-941
- hsa-miR-15a-5p
- hsa-miR-106a-5p
- hsa-miR-15b-5p
- hsa-miR-425-5p
- hsa-miR-99b-3p
- hsa-let-7b-5p
- hsa-let-7e-5p
- hsa-miR-103a-3p
- hsa-miR-320c
- hsa-miR-22-3p
- hsa-miR-193b-3p
- hsa-miR-519a-3p
- hsa-miR-217-5p
- hsa-miR-494-3p
- hsa-miR-940
- hsa-miR-186-5p
- hsa-miR-141-3p
- hsa-miR-144-3p
- hsa-miR-29b-3p
- hsa-miR-192-5p
- hsa-miR-17-5p
- hsa-miR-769-5p
- hsa-miR-7-5p
- hsa-miR-877-3p
- hsa-miR-106b-5p
- hsa-let-7a-5p
- hsa-miR-130b-3p
- hsa-miR-361-5p
- hsa-miR-107
- hsa-miR-149-5p
- hsa-miR-10b-5p
- hsa-miR-877-5p
- hsa-miR-19b-3p
- hsa-miR-423-5p
- hsa-miR-21-5p
- hsa-miR-148a-3p
- hsa-miR-23b-3p
- hsa-miR-18a-5p
- hsa-miR-505-5p
- hsa-miR-20a-5p
- hsa-miR-153-3p
- hsa-miR-484
- hsa-miR-421
- hsa-miR-1-3p
- hsa-miR-145-5p
- hsa-miR-1307-3p
- hsa-miR-215-5p
- hsa-miR-31-5p
- hsa-miR-221-3p
- hsa-miR-181a-5p
- hsa-miR-219a-5p
- hsa-miR-519c-3p
- hsa-miR-98-5p
- hsa-miR-93-5p
- hsa-mir-106a
- hsa-miR-377-3p
- hsa-miR-16-5p
- hsa-miR-190a-5p
- hsa-miR-324-5p
- hsa-miR-181b-5p
- hsa-miR-185-5p
- hsa-miR-30a-5p
- hsa-miR-222-3p
